# SERF1A

Organism: Homo sapiens
Source: miEAA, miRTarBase mature

microRNAs (46):
hsa-miR-3609 hsa-miR-4456 hsa-miR-7703 hsa-miR-548ah-5p hsa-miR-6848-5p hsa-miR-373-3p hsa-miR-526b-3p hsa-miR-20a-5p hsa-miR-4675 hsa-miR-942-3p hsa-miR-4795-3p hsa-miR-302e hsa-miR-372-3p hsa-miR-302b-3p hsa-miR-508-5p hsa-miR-126-5p hsa-miR-8074 hsa-miR-520b-3p hsa-miR-7974 hsa-miR-622 hsa-miR-4741 hsa-miR-519d-3p hsa-miR-302a-3p hsa-miR-593-5p hsa-miR-106a-5p
hsa-miR-302d-3p hsa-miR-17-5p hsa-miR-302c-3p hsa-miR-185-3p hsa-miR-520c-3p hsa-miR-4796-3p hsa-miR-520d-3p hsa-miR-4793-3p hsa-miR-4743-5p hsa-miR-20b-5p hsa-miR-7978 hsa-miR-6846-5p hsa-miR-93-5p hsa-miR-183-5p hsa-miR-3925-3p hsa-miR-542-3p hsa-miR-520e-3p hsa-miR-548q hsa-miR-520a-3p hsa-miR-4299 hsa-miR-106b-5p
